Organism: Homo sapiens
Source: ChEA3 tissue library, heart
Content: genes co-expressed with the factor in samples of this tissue

Co-expressed genes (300):
CACFD1 CARHSP1 ZFTA DIPK1B RECQL4 ZNF205 EMC9 MTA1 GFER PPP1R35 SELENON ZNF316 GRAMD1A GPR162 SUV39H1 HAUS5 CFAP410 NUDT14 MYG1 RPL13 ZBTB45 SH3BP1 SLX1A MRPS6 BCRP3
PHKG2 POMT1 FTCD NUBP2 ORAI3 FBXL19 LZTS2 RNF26 NME2 FAM53C MRPS2 PHF24 PCBP1 HGS CDK3 RNF166 SMIM10L2A SLC37A4 BAHD1 RNF126 VPS51 NUMA1 ACBD6 HDAC3 SAPCD2
EXOC3L2 MSH5-SAPCD1 SIX5 OGFOD2 MAPK8IP1 H1-10 APOBEC3B CCDC86 MPDU1 POLR1H CDK2 AC010980.2 EIF6 GUSB TRIOBP CCDC28B TMEM102 GFOD3P EEF2KMT SORD2P ALKBH6 SORD ZSWIM9 NAA60 SGSM2
RP11-392E22.9 ENHO OIP5 SMIM10L2B NEURL4 EEF1D SLC12A5 ZNF629 MED27 ABHD11 SLC25A39 CROCCP2 PLEKHO1 ODF2 STRIP1 ABHD16A ING5 ATG9B GLYCTK CCDC33 PCBP2 ZNF341 UBE2L3 ILK SLC50A1
TMEM265 ZDHHC4 KDM8 RASA4CP FKBP4 ADRB3 FGF11 WDR77 SEMA4G TMEM191A METTL17 SLX1B ZSWIM8 SSPOP CAPN5 RITA1 PRMT5 ATG101 RPS15 ZNF174 FAM86C1P TRIM17 RBFA RAB42 FAM86B3P
RIOX1 RCN1P2 ALX3 TOMM40 VPS37B MRPL36 SERGEF OVCA2 BEST4 CENPBD1P RUSC1 TBC1D26 CTC-281F24.5 AP000347.4 KCNE5 OVOL1 CHCHD5 CEP131 DUS2 NOL12 NSFL1C FADD INCA1 RP11-274B21.12 ARMC5
CHMP6 KDM4D MANEAL SLC9A3 EXO5 DIS3L2 HAUS4 GPN1 CTD-2574D22.6 EFS DONSON OR7E14P RP13-608F4.5 ZNRF2P2 SYNE4 RP11-108M9.5 CFAP20 ZCCHC18 THTPA TMEM191B BCL7C LRRC74BNL NRN1L CROCC CLUHP3
C14orf93 EIF4E2 RELT FAM86EP ARMH1 TEN1-CDK3 BEAN1 FAM187A KCTD14 OR2A20P TJP3 PRRT3 GOLGA2P10 LMNTD2 ZNF337 ANKRD13C-DT UPK1A FAM86B1 IFT70B MAPKBP1 SAPCD1 CHST4 EBPL DNAAF19 RP11-795F19.5
BRD3OS KTI12 RP11-423H2.1 AC213203.1 RP11-261C10.7 CHRM1 ZNF512 ZC3H10 NBDY RAB1B AP000304.12 EIF4ENIF1 STPG4 GBGT1 KLRA1P BET1L TUBBP5 LRRC37A11P AC011043.2 AC011841.1 JMJD8 HSPA14 ARHGEF25 TRPM5 SLC25A1P5
BAALC KCNN2 ATP2C2 C6orf47 TMEM256 SULT1A3 AC241585.1 TPBGL BANP BCRP2 RP11-250H24.2 VPS11 WHR1 MDP1 ZFP41 C20orf204 SHISA6 HMGN2P15 ESPN GRTP1 IQANK1 NUS1P2 ZC3HC1 L3MBTL2 BPHL
RP11-465B22.3 GABARAP UBOX5 C3orf80 FAM86FP OS9 ASCL5 BICDL2 RP11-307N16.6 IL17B TTC36 GPS2 PHB1 PDXDC1 FAM231D ERLEC1P1 CICP16 ZMYND10 DBH BAGE2 CD27 FAM86HP HOXB2 GET1P1 KCNE2
CSPG4 RRP7A MYADM ABCC6P1 ENPP7P1 PIGBOS1 JRK POLDIP2 PAGR1 FUT4 KCP DAGLA RP11-425L10.1 AGAP7P CTD-2116N17.1 DDC CCL3 GS1-259H13.13 ZBTB45P1 ST7 POLR1E RAB40A MGAT2 RASA4DP RP11-551L14.8

Transcription factor: MAZ (MYC associated zinc finger protein)
